Organism: Homo sapiens
Source: Harmonizome dataset GeneRIF Biological Term Annotations
Set type: biological term
Association: gene-biological term associations from literature-supported statements describing functions of genes
Measurement: association by literature curation

Genes (8):
- CSPG4 (chondroitin sulfate proteoglycan 4)
- ITGA4 (integrin subunit alpha 4)
- ITGB1 (integrin subunit beta 1)
- KMT2A (lysine methyltransferase 2A)
- LGALS3 (galectin 3)
- MMP13 (matrix metallopeptidase 13)
- PRKCA (protein kinase C alpha)
- PTK2 (protein tyrosine kinase 2)

Gene list: ng2
